OBSCN (Homo sapiens): relations recorded in curated interaction databases

OBSCN interacts with ACOT13 (BioGRID) [PMID 31536960]; ANK1 (IntAct/BioGRID) [PMID 12527750, 12631729, 16962094, 22573887]; ANK2 (IntAct) [PMID 12527750]; AP2B1 (IntAct) [PMID 35044719]; ATP1A3 (BioGRID) [PMID 33961781]; ATXN1 (IntAct/BioGRID) [PMID 25959826]; BRCA1 (BioGRID) [PMID 25184681]; BRSK1 (IntAct/BioGRID) [PMID 32707033]; BTBD8 (IntAct/BioGRID) [PMID 26496610]; CALM2 (IntAct) [PMID 11448995]; CDCA5 (IntAct/BioGRID) [PMID 26496610]; CLTB (IntAct/BioGRID) [PMID 32707033]; CUL4A (BioGRID) [PMID 32235678]; DCAF15 (BioGRID) [PMID 31452512]; DIDO1 (IntAct/BioGRID) [PMID 32707033]; DNAJB5 (IntAct/BioGRID) [PMID 23414517]; ESR2 (IntAct) [PMID 25604459]; FGFR1 (IntAct/BioGRID) [PMID 31980649]; FHL3 (IntAct/BioGRID) [PMID 32707033]; GAPDH (IntAct/BioGRID) [PMID 30021884]; GGT7 (BioGRID) [PMID 33961781]; H2BC21 (IntAct/BioGRID) [PMID 30021884]; HEATR6 (BioGRID) [PMID 33961781]; HMGN1 (IntAct/BioGRID) [PMID 32707033]; HNRNPD (IntAct/BioGRID) [PMID 26496610].
OBSCN interacts with HNRNPH1 (BioGRID) [PMID 26760575]; HNRNPL (BioGRID) [PMID 28611215]; HSF2 (IntAct/BioGRID) [PMID 26496610]; HSPA5 (BioGRID) [PMID 36042349]; IFI16 (BioGRID) [PMID 31665637]; KCTD6 (BioGRID) [PMID 22573887]; LCOR (IntAct/BioGRID) [PMID 26496610]; LYPD4 (IntAct/BioGRID) [PMID 28514442]; MLKL (IntAct/BioGRID) [PMID 32707033]; MON2 (BioGRID) [PMID 33961781]; MOV10 (BioGRID) [PMID 22658674]; MPG (BioGRID) [PMID 23537643]; MTDH (BioGRID) [PMID 22199357]; MYC (IntAct) [PMID 21150319]; NPPA (IntAct/BioGRID) [PMID 28514442]; NUDCD2 (BioGRID) [PMID 32665550]; NXF1 (BioGRID) [PMID 22658674]; PCNA (IntAct/BioGRID) [PMID 26496610]; POC1B (BioGRID) [PMID 37689310]; RNF123 (BioGRID) [PMID 29676528]; RNF43 (BioGRID) [PMID 35676246]; RPA1 (IntAct/BioGRID) [PMID 26496610]; SH3GLB2 (IntAct/BioGRID) [PMID 32707033]; SLC1A3 (BioGRID) [PMID 33961781]; SNRPC (IntAct/BioGRID) [PMID 32707033].
OBSCN interacts with SURF1 (BioGRID) [PMID 33961781]; TCOF1 (IntAct/BioGRID) [PMID 30021884]; TOP3B (BioGRID) [PMID 35748872]; TTN (IntAct/DIP/BioGRID) [PMID 11448995, 17716621, 20133654, 20489725, 23414517]; TUBA1A (BioGRID) [PMID 33961781]; TUBA4A (BioGRID) [PMID 33961781]; UBE2A (BioGRID) [PMID 28031328]; USP14 (BioGRID) [PMID 30425250]; VIRMA (BioGRID) [PMID 29507755]; VPS18 (IntAct/BioGRID) [PMID 26496610]; WDR82 (BioGRID) [PMID 37689310]; ZNG1C (BioGRID) [PMID 33961781].